Relations of Homo sapiens C1orf162 in curated interaction databases, through Pathway Commons

C1orf162 interacts with CFTR (IntAct) [PMID 35156780]; CORO1A (BioGRID) [PMID 33961781]; CRNN (IntAct/BioGRID) [PMID 28514442, 33961781]; KIAA1143 (IntAct/BioGRID) [PMID 28514442, 33961781]; MBOAT7 (BioGRID) [PMID 33961781]; RNF11 (IntAct/BioGRID) [PMID 28514442, 33961781].